# ZNF438 (zinc finger protein 438)

Organism: Homo sapiens
Source: TransmiR v3, ChIP-seq

Level 1: binding at a predicted promoter (23):
- hsa-mir-4722
- hsa-mir-4491
- hsa-mir-8089
- hsa-mir-193b
- hsa-mir-3928
- hsa-mir-5687
- hsa-mir-4727
- hsa-mir-3127
- hsa-mir-1291
- hsa-mir-6796
- hsa-mir-6741
- hsa-mir-626
- hsa-mir-12136
- hsa-mir-3529
- hsa-mir-548f-5
- hsa-mir-3660
- hsa-mir-365a
- hsa-mir-6851
- hsa-mir-4488
- hsa-mir-3145
- hsa-mir-3915
- hsa-mir-1294
- hsa-mir-3646
